Mercury, chlorophenyl-
Homo sapiens, DSigDB

Evidence: PubChem bioassay activity

Targets (9):
- AR (androgen receptor): Ratio Potency (uM) 0.404169 uM; Potency 0.9689 uM; AR Potency (uM) 1.65803 uM
- CYP19A1 (cytochrome P450 family 19 subfamily A member 1): Potency 1.3685 uM
- ESR1 (estrogen receptor 1): Potency 4.3641 uM; Ratio Potency (uM) 24.5472 uM
- HSPB1 (heat shock protein family B (small) member 1): Ratio Potency (uM) 5.08819 uM
- NFE2L2 (NFE2 like bZIP transcription factor 2): Ratio Potency (uM) 0.306379 uM
- NR1H4 (nuclear receptor subfamily 1 group H member 4)
- NR3C1 (nuclear receptor subfamily 3 group C member 1)
- PPARD (peroxisome proliferator activated receptor delta): Ratio Potency (uM) 4.89662 uM
- PPARG (peroxisome proliferator activated receptor gamma): Ratio Potency (uM) 28.613 uM
